Organism: Homo sapiens
Source: Rat Genome Database disease ontology annotations
Evidence codes: IAGP association of genotype and phenotype

Genes annotated directly (1):
- BACH2 (BACH transcriptional regulator 2): IAGP from ClinVar; IAGP from OMIM; IAGP from ClinVar PMID:25741868; 1 more

Disease: immunodeficiency 60
A combined T cell and B cell immunodeficiency characterized by variably decreased immunoglobulin production, decreased T-regulatory cells, overall impaired lymphocyte maturation, inflammatory bowel disease and recurrent sinopulmonary infections that has material basis in heterozygous mutation in the BACH2 gene on chromosome 6q15.
Identifier: DOID:0111954
Synonyms: BRIDA; IMD60; immunodeficiency 60 and autoimmunity; immunodeficiency and autoimmunity, BACH2-related
Parent terms: is a autosomal dominant disease; is a combined T cell and B cell immunodeficiency
